# Dynein 2 complex subunits (DYNC2)

Organism: Homo sapiens
Source: HGNC gene groups

The motor protein that powers the movement of the particles from the tip of the flagellum to the base (retrograde IFT) is called cytoplasmic dynein 1b in Chlamydomonas and cytoplasmic dynein 2 in vertebrates. References: PMID:32229580, PMID:25725253, PMID:31451806, PMID:35006274.

Members (11):
DYNLRB2, DYNLL2, DYNC2I1, DYNC2H1, DYNLT1, DYNC2I2, DYNLRB1, DYNLT3, DYNC2LI1, DYNLL1, DYNLT2B

Identifier: HGNC group 2029
Parent terms: subgroup of Dyneins, cytoplasmic (DYN)
